ACOX3 (Homo sapiens): relations recorded in curated interaction databases

ACOX3 interacts with ARHGEF7 (BioGRID) [PMID 33961781]; ASMTL (BioGRID) [PMID 35831314]; BACH2 (BioGRID) [PMID 33961781]; C10orf88 (BioGRID) [PMID 33961781]; C1QA (BioGRID) [PMID 33961781]; CAPZA1 (BioGRID) [PMID 35831314]; CAT (IntAct/BioGRID) [PMID 29568061]; CCT5 (BioGRID) [PMID 35831314]; CENPH (IntAct/BioGRID) [PMID 28514442, 33961781]; DDR1 (BioGRID) [PMID 36736316]; DDR2 (BioGRID) [PMID 36736316]; DDX39A (BioGRID) [PMID 32393512]; EIF4B (BioGRID) [PMID 35831314]; EPB41L5 (BioGRID) [PMID 33961781]; FAM133A (BioGRID) [PMID 33961781]; FKBP6 (IntAct/BioGRID) [PMID 26186194, 28514442, 33961781]; HAUS7 (IntAct/BioGRID) [PMID 28514442]; HERC3 (IntAct/BioGRID) [PMID 28514442, 33961781]; HNF4A (BIND) [PMID 14988562]; MAP3K20 (BioGRID) [PMID 36736316]; MAPK9 (BioGRID) [PMID 36736316]; MAX (BIND) [PMID 12808131]; MET (BioGRID) [PMID 36736316]; MICU2 (IntAct/BioGRID) [PMID 26186194, 28514442, 33961781]; MTSS2 (BioGRID) [PMID 33961781].
ACOX3 interacts with MYC (BIND) [PMID 12808131]; PEX19 (BioGRID) [PMID 33961781]; PEX5 (BioGRID) [PMID 20178365]; PSMD3 (BioGRID) [PMID 35831314]; PSMD7 (BioGRID) [PMID 35831314]; RALY (BioGRID) [PMID 33961781]; RIGI (BioGRID) [PMID 32513696]; RUFY1 (BioGRID) [PMID 35831314]; SMURF2 (BIND/IntAct/BioGRID/HPRD) [PMID 15231748]; SURF6 (BioGRID) [PMID 33961781]; TAF1 (BIND) [PMID 12808131]; TIPRL (BioGRID) [PMID 35831314]; TMEM150A (IntAct/BioGRID) [PMID 26186194, 28514442, 33961781]; TMEM69 (BioGRID) [PMID 33961781]; TOP3B (BioGRID) [PMID 35748872]; TRIM67 (BioGRID) [PMID 36215168]; TSNAX (BioGRID) [PMID 35831314]; VCP (BioGRID) [PMID 35562734]; YTHDF1 (IntAct/BioGRID) [PMID 28514442, 33961781].